Gene list: Hydrochloric acid standard solution (HMDB02306)
Species: Homo sapiens
Database: Enrichr library HMDB Metabolites
Set type: enzymes and proteins linked to a metabolite
Resource: http://www.hmdb.ca/downloads

Genes (20):
GSTA1, GSTA2, GSTA3, GSTA4, GSTA5, GSTM1, GSTM2, GSTM3, GSTM4, GSTM5, GSTO1, GSTO2, GSTP1, GSTT1, GSTT2, GSTZ1, LOC51064, MGST1, MGST2, MGST3
